# exogenous protein binding

Organism: Gallus gallus
Source: Gene Ontology annotations
Aspect: molecular function
Evidence codes: IEA electronic annotation

Binding to a protein or protein complex from a different species, for example a pathogen molecule binding to a host protein.

Genes annotated directly (1):
- ALB (albumin): enables, IEA

Further genes annotated to more specific terms (16):
- HYAL2 (hyaluronidase 2)
- CD4 (CD4 molecule)
- AXL (AXL receptor tyrosine kinase)
- LRP4 (LDL receptor related protein 4)
- PLSCR1 (phospholipid scramblase 1)
- LRP1 (LDL receptor related protein 1)
- NECTIN1 (nectin cell adhesion molecule 1)
- XPR1 (xenotropic and polytropic retrovirus receptor 1)
- SLC20A2 (solute carrier family 20 member 2)
- GPR15 (G protein-coupled receptor 15)
- DAG1 (dystroglycan 1)
- MYH9 (myosin, heavy chain 9, non-muscle)
- SLC7A1 (solute carrier family 7 member 1)
- SIVA1 (SIVA1 apoptosis inducing factor)
- MYH10 (myosin, heavy chain 10, non-muscle)
- CD81 (CD81 molecule)

Identifier: GO:0140272
Parent terms: is a protein binding
Child terms with annotated genes: virus receptor activity (16)
